# Schaffer collateral - CA1 synapse

Organism: Macaca mulatta
Source: Gene Ontology annotations
Aspect: cellular component
Evidence codes: IEA electronic annotation

A synapse between the Schaffer collateral axon of a CA3 pyramidal cell and a CA1 pyramidal cell.

Genes annotated directly: is active in, IEA (67):
- GABBR1 (gamma-aminobutyric acid type B receptor subunit 1)
- PLAT (plasminogen activator, tissue type)
- CHRM1 (cholinergic receptor muscarinic 1)
- LRRC4C (leucine rich repeat containing 4C)
- WNT5A (Wnt family member 5A)
- BCR (BCR activator of RhoGEF and GTPase)
- ATG5 (autophagy related 5)
- SYP (synaptophysin)
- FYN (FYN proto-oncogene, Src family tyrosine kinase)
- ROCK1 (Rho associated coiled-coil containing protein kinase 1)
- CTNNB1 (catenin beta 1)
- MAPK9 (mitogen-activated protein kinase 9)
- FBXL20 (F-box and leucine rich repeat protein 20)
- PLPPR4 (phospholipid phosphatase related 4)
- PRSS12 (serine protease 12)
- P2RX3 (purinergic receptor P2X 3)
- SHANK1 (SH3 and multiple ankyrin repeat domains 1)
- MYO6 (myosin VI)
- NOTCH1 (notch receptor 1)
- CACNG3 (calcium voltage-gated channel auxiliary subunit gamma 3)
- NEFH (neurofilament heavy chain)
- CAPZB (capping actin protein of muscle Z-line subunit beta)
- ADCY1 (adenylate cyclase 1)
- NETO1 (neuropilin and tolloid like 1)
- PTN (pleiotrophin)
- LRFN2 (leucine rich repeat and fibronectin type III domain containing 2)
- NTNG1 (netrin G1)
- WNT7A (Wnt family member 7A)
- SYN1 (synapsin I)
- SYN2 (synapsin II)
- IQSEC2 (IQ motif and Sec7 domain ArfGEF 2)
- CADM1 (cell adhesion molecule 1)
- BSN (bassoon presynaptic cytomatrix protein)
- MYO9A (myosin IXA)
- CDH11 (cadherin 11)
- GIPC1 (GIPC PDZ domain containing family member 1)
- PTPRS (protein tyrosine phosphatase receptor type S)
- EEA1 (early endosome antigen 1)
- ITPR1 (inositol 1,4,5-trisphosphate receptor type 1)
- TNR (tenascin R)
- STX3 (syntaxin 3)
- GRM1 (glutamate metabotropic receptor 1)
- RAP2A (RAP2A, member of RAS oncogene family)
- DVL1 (dishevelled segment polarity protein 1)
- NTNG2 (netrin G2)
- CPLX1 (complexin 1)
- DPYSL2 (dihydropyrimidinase like 2)
- INA (internexin neuronal intermediate filament protein alpha)
- PPP3R1 (protein phosphatase 3 regulatory subunit B, alpha)
- MPP2 (MAGUK p55 scaffold protein 2)
- SLC9A6 (solute carrier family 9 member A6)
- PRKAR1B (protein kinase cAMP-dependent type I regulatory subunit beta)
- NDST1 (N-deacetylase and N-sulfotransferase 1)
- CAMK2A (calcium/calmodulin dependent protein kinase II alpha)
- PAFAH1B1 (platelet activating factor acetylhydrolase 1b regulatory subunit 1)
- ARHGDIA (Rho GDP dissociation inhibitor alpha)
- SLC1A1 (solute carrier family 1 member 1)
- SNX27 (sorting nexin 27)
- DGKI (diacylglycerol kinase iota)
- CACNG2 (calcium voltage-gated channel auxiliary subunit gamma 2)
- ACTG1 (actin gamma 1)
- ADRB1 (adrenoceptor beta 1)
- HIP1 (huntingtin interacting protein 1)
- GSG1L (GSG1 like)
- GABRB1 (gamma-aminobutyric acid type A receptor subunit beta1)
- NEFL (neurofilament light chain)
- EPHA4 (EPH receptor A4)

Identifier: GO:0098685
Parent terms: is a synapse
